Organism: Homo sapiens
Source: Harmonizome dataset HPO Gene-Disease Associations
Set type: phenotype
Association: gene-phenotype associations by mapping disease genes to disease phenotypes
Measurement: association by data aggregation

Genes (27):
- ALS2 (alsin Rho guanine nucleotide exchange factor ALS2)
- ASAH1 (N-acylsphingosine amidohydrolase 1)
- C19orf12 (chromosome 19 open reading frame 12)
- C9orf72 (C9orf72-SMCR8 complex subunit)
- DCTN1 (dynactin subunit 1)
- FIG4 (FIG4 phosphoinositide 5-phosphatase)
- GBE1 (1,4-alpha-glucan branching enzyme 1)
- GLE1 (GLE1 RNA export mediator)
- IGHMBP2 (immunoglobulin mu DNA binding protein 2)
- MAPT (microtubule associated protein tau)
- MATR3 (matrin 3)
- PFN1 (profilin 1)
- PLEKHG5 (pleckstrin homology and RhoGEF domain containing G5)
- PNPLA6 (patatin like domain 6, lysophospholipase)
- POLR3A (RNA polymerase III subunit A)
- PSEN1 (presenilin 1)
- SCP2 (sterol carrier protein 2)
- SETX (senataxin)
- SIGMAR1 (sigma receptor chaperone 1)
- SMN1 (survival of motor neuron 1, telomeric)
- SOD1 (superoxide dismutase 1)
- TFG (trafficking from ER to golgi regulator)
- TREM2 (triggering receptor expressed on myeloid cells 2)
- TYROBP (transmembrane immune signaling adaptor TYROBP)
- UBA1 (ubiquitin like modifier activating enzyme 1)
- UBQLN2 (ubiquilin 2)
- VRK1 (VRK serine/threonine kinase 1)

Gene set: abnormal neuron morphology
A structural anomaly of a neuron. (Human Phenotype Ontology, HP_0012757)
Link: http://compbio.charite.de/hpoweb/showterm?id=HP:0012757
